# Ophthalmoplegia, Chronic Progressive External

Organism: Homo sapiens
Source: Comparative Toxicogenomics Database

Marker or mechanism genes (5):
- IL1A (interleukin 1 alpha): PMID 7979221
- IL1B (interleukin 1 beta): PMID 7979221
- POLG (DNA polymerase gamma, catalytic subunit): PMID 17923349
- SOD1 (superoxide dismutase 1): PMID 11907800
- SOD2 (superoxide dismutase 2): PMID 11907800, 14680979

Identifier: MESH:D017246
